# sarcoplasm

Organism: Homo sapiens
Source: Harmonizome dataset GO Cellular Component Annotations 2015
Set type: cellular component

The cytoplasm of a muscle cell; includes the sarcoplasmic reticulum. (Gene Ontology, GO_0016528)

Genes (7):
- DTNBP1 (dystrobrevin binding protein 1)
- FABP3 (fatty acid binding protein 3)
- FLNC (filamin C)
- GSN (gelsolin)
- NOL3 (nucleolar protein 3)
- PLEC (plectin)
- SPOCK1 (SPARC (osteonectin), cwcv and kazal like domains proteoglycan 1)

Link: http://amigo.geneontology.org/amigo/term/GO:0016528
